Gene set: MPPED1
Species: Homo sapiens
Database: Enrichr library BioPlex 2017
Set type: proteins that physically interact with the named protein or belong to its complex
Resource: http://bioplex.hms.harvard.edu/

Genes (17):
CIAO1, CLUH, DNPEP, MMS19, NARF, NR2F1, NR2F2, NR2F6, PHKA1, PHKA2, PHKB, PHKG2, TXNDC9, UCK1, UCKL1, UPRT, ZNF232
